GO term: cortical actin cytoskeleton
Species: Arabidopsis thaliana
Database: Gene Ontology annotations
Description: The portion of the actin cytoskeleton, comprising filamentous actin and associated proteins, that lies just beneath the plasma membrane.
Identifier: GO:0030864
Parent terms: is a cortical cytoskeleton; part of actin cytoskeleton
Aspect: cellular component
Evidence codes: IBA biological aspect of ancestor

Genes annotated directly (3):
- AT2G01330 (nucleotide binding protein): is active in, IBA
- AT3G18060 (transducin family protein / WD-40 repeat family protein): is active in, IBA
- CPB (Subunits of heterodimeric actin filament capping protein Capz superfamily): is active in, IBA
